quadriceps
Homo sapiens, Harmonizome dataset GeneRIF Biological Term Annotations

The greater extensor muscle of the front of the thigh that is divided into four parts: rectus femoris, vastus intermedius, vastus lateralis, and vastus medialis. (BRENDA Tissue and Enzyme Source Ontology, BTO_0001149)

Set type: biological term
Association: gene-biological term associations from literature-supported statements describing functions of genes
Measurement: association by literature curation

Genes (19):
- GNE (glucosamine (UDP-N-acetyl)-2-epimerase/N-acetylmannosamine kinase)
- MRC1 (mannose receptor C-type 1)
- VDR (vitamin D receptor)
- BMP2 (bone morphogenetic protein 2)
- DUX4 (double homeobox 4)
- GLA (galactosidase alpha)
- TRIM63 (tripartite motif containing 63)
- FST (follistatin)
- GPRASP1 (G protein-coupled receptor associated sorting protein 1)
- YY1 (YY1 transcription factor)
- LMNA (lamin A/C)
- ACTN3 (actinin alpha 3)
- FBXO32 (F-box protein 32)
- RPS6KB1 (ribosomal protein S6 kinase B1)
- MSTN (myostatin)
- KDR (kinase insert domain receptor)
- FOXO1 (forkhead box O1)
- RYR1 (ryanodine receptor 1)
- SMAD7 (SMAD family member 7)
